Organism: Homo sapiens
Source: DSigDB
Evidence: approved drug, PubChem bioassay activity

Targets (16):
- GABRA1 (gamma-aminobutyric acid type A receptor subunit alpha1)
- GABRA2 (gamma-aminobutyric acid type A receptor subunit alpha2)
- GABRA3 (gamma-aminobutyric acid type A receptor subunit alpha3)
- GABRA4 (gamma-aminobutyric acid type A receptor subunit alpha4)
- GABRA5 (gamma-aminobutyric acid type A receptor subunit alpha5)
- GABRA6 (gamma-aminobutyric acid type A receptor subunit alpha6)
- GABRB1 (gamma-aminobutyric acid type A receptor subunit beta1)
- GABRB2 (gamma-aminobutyric acid type A receptor subunit beta2)
- GABRB3 (gamma-aminobutyric acid type A receptor subunit beta3)
- GABRD (gamma-aminobutyric acid type A receptor subunit delta)
- GABRE (gamma-aminobutyric acid type A receptor subunit epsilon)
- GABRG1 (gamma-aminobutyric acid type A receptor subunit gamma1)
- GABRG2 (gamma-aminobutyric acid type A receptor subunit gamma2)
- GABRG3 (gamma-aminobutyric acid type A receptor subunit gamma3)
- GABRP (gamma-aminobutyric acid type A receptor subunit pi)
- GABRQ (gamma-aminobutyric acid type A receptor subunit theta)

Compound: methyprylon
